GO term: oxidoreductase activity, acting on the aldehyde or oxo group of donors, disulfide as acceptor
Species: Candida dubliniensis CD36
Database: Gene Ontology annotations
Description: Catalysis of an oxidation-reduction (redox) reaction in which an aldehyde or ketone (oxo) group acts as a hydrogen or electron donor and reduces a disulfide.
Identifier: GO:0016624
Synonyms: oxidoreductase activity, acting on the aldehyde or oxo group of donors, disulphide as acceptor
Parent terms: is a oxidoreductase activity, acting on the aldehyde or oxo group of donors
Child terms with annotated genes: oxoglutarate dehydrogenase (succinyl-transferring) activity (1)
Aspect: molecular function
Evidence codes: IEA electronic annotation

Genes annotated directly (2):
- KGD1 (alpha-ketoglutarate dehydrogenase): enables, IEA
- PDA1 (pyruvate dehydrogenase (acetyl-transferring) subunit E1 alpha): enables, IEA
